# GO0017156 calcium ion dependent exocytosis

Organism: Mus musculus
Source: miEAA, miRWalk GO mature

microRNAs (12):
mmu-miR-124-3p mmu-miR-136-5p mmu-miR-140-5p mmu-miR-149-5p mmu-miR-15a-5p mmu-miR-181a-5p mmu-miR-190a-5p mmu-miR-26a-5p mmu-miR-297a-5p mmu-miR-340-5p mmu-miR-541-5p mmu-miR-9-5p
